PI-3K cascade:FGFR3 R-HSA-5654710
Homo sapiens, Enrichr library Reactome 2022

Set type: genes taking part in a curated pathway
Resource: https://reactome.org/download-data

Genes (18):
FGF9, FGF5, FGF18, FGF13, FGF1, PTPN11, GRB2, FGF4, PIGU, FGF8, PIK3CA, FGFR3, FRS2, FGF20, PIK3R1, FGF23, FGF16, FGF17
